# myostatin-related muscle hypertrophy

Organism: Drosophila melanogaster
Source: Alliance of Genome Resources disease annotations
Evidence codes: IEA electronic annotation

A muscle tissue disease characterized by increased muscle bulk and strength that has material basis in homozygous mutation in the MSTN gene on chromosome 2q32.2.

Associated genes (1):
- myo (myoglianin): implicated via orthology, IEA based on MSTN (Hsa), Mstn (Mmu)

Identifier: DOID:0111072
Synonyms: MSLHP; MSTN-RELATED CONDITION; muscle hypertrophy syndrome
Parent terms: is a muscle tissue disease; is a Hypertrophy
